Organism: Homo sapiens
Source: ChEA3 tissue library, lymphatic
Content: genes co-expressed with the factor in samples of this tissue

Co-expressed genes (300):
GLYATL1P2, GRHL2, AP1M2, DSC2, PLA2G4F, TMC4, ACP3, CDS1, OR10D3, RP11-744K17.8, STX19, TMEM125, RAB6C-AS1, OR8D1, CLDN7, USP54, DSG2, SAMD15, GPRIN2, RBBP8NL, MKRN2OS, CLDN12, MAGEA12, GPR158, OR13K1P,
RP11-137L10.5, GAGE12F, GAGE12G, USP24P1, RP11-20I6.1, MAGEA3, FOXA1, OR8F1P, CMTM4, VCY, VCY1B, IGHV1OR15-6, ARFGEF3, RP11-566K19.11, CARTPT, GTF2IP3, DEFB132, OR52E7P, RP11-566K19.8, LAMA3, DBT, NDRG1, AC009237.2, GLYATL1P4, AC133551.1,
TP53TG3F, COX7B2, KLKP1, RP11-928F19.3, PKP3, GAGE13, AC142525.1, RP11-498E11.2, C1orf116, TRIM36, POTEI, KB-1562D12.3, ZNF519P2, RP11-22C11.1, RP11-15B17.2, SAR1B, MAGEA2, ZNF519P3, DNASE2B, TMEFF2, CSAG1, CARS1P2, NKX3-1, SP9, SLC9A2,
RP11-32B5.2, NF1P2, ARHGAP42P1, ACACA, OR8B1P, RP11-419C19.3, CH17-38B12.4, MAGEA2B, SYCE3, ALX4, RPL12P20, MAP7, RP11-341B24.3, RPS20P4, RP11-419C19.1, OR8B4, EPB41L4B, PDE10A, AC018865.11, HTR2C, PHF2P2, HMGN1P12, CLGN, MAGEA6, OTUD7B,
RP11-629O19.1, WNK3, CLDN8, MIA3, OR52E4, EPHA6, PRR15L, RP11-476J6.1, RP11-744O11.2, SACK1A, RP11-1J11.1, NF1P9, STEAP1, STEAP2, BNIP3P39, BDP1, CDK19, SPDEF, C9orf152, CYP4F27P, EFL1P2, RP11-285M22.2, EEF1B2P8, RP11-34H11.6, PATE3,
CXADRP2, CSAG4, OR52Q1P, FUT3, KCNN2, RP11-140C18.2, MME, AMD1, RLN1, GRK1, KLK4, RP11-810K23.9, NBEAP1, MAOA, CYP4F30P, RAB6C, RNF225, IL1RAPL1, RP11-1315F8.2, NF1P1, RP1-206D15.5, ABCC4, OR7E96P, OR8D2, GAGE1,
OR8G3, RPL31P20, RP11-810K23.10, OR13H1, SHROOM3, AFF4, ENDOD1, PROM2, MYO6, RP11-299A16.1, DEUP1, MNMIP1, ZBBX, POTEF, RP11-726G23.12, RP11-497H16.8, CREB3L4, VDAC2P1, OR8B9P, AC124312.1, KRT8, CLDN4, MAGEC2, RP11-173M1.5, MBOAT2,
ARHGEF26, GARIN6, RP11-429A20.2, FOXD4L5, BCAP31P1, OR7E91P, RP11-1174L13.2, SETD7, OCLN, LRRC9, MAPK6, RP11-346C16.6, RP11-599B13.9, WDR72, SNX18P2, ZPLD1, ELOVL7, STYXL2, RP11-317B17.4, PPM1H, ALOX12B, TMPRSS2, LIMCH1, TTC6, AMELX,
HOXB13, PGM3, ABHD2, HSPE1P25, ARHGAP42P2, IDH1, RNF224, SMS, POTEB, PPP3CA, CYP2C19, RAB6D, RDH11, RP11-162G10.1, ODC1, RP11-478B11.2, RP13-15M17.1, DHCR24, SORD, WSB2, RP11-548K12.3, RP11-1084J3.3, CDRT15P10, AR, TP53TG3B,
FBXL17, OR2D3, SH3RF1, KLK2, RANBP3L, RP11-533K9.3, KLK3, HOMER2, MPC2, HACD3, FOXD4, ERI2, LDHAL6EP, CYP4F62P, WI2-2118C23.2, RP11-289A15.1, RP11-846F4.10, UGT2B28, CNGB3, RP11-241F15.10, TRIM53BP, DEFB126, EDN2, TNFRSF19, PGBD4P8,
TRIM49D1, OR11J2P, HES6, OR8X1P, RP11-400G3.3, NEDD4L, RP11-274J7.3, SYT4, OR8G5, PPFIA2, GTF2H2, ATG12P2, PEG3, RP11-268G12.2, TMED10, PLPP6, DPY19L2P5, DHRS13, SLC4A4, NETO1, CNTNAP4, FBXO28, PALS1, MTND2P11, RP11-299J3.6,
AC018865.5, TRIM49D2, AC008759.1, NCAPD3, OR1AA1P, RPS26P5, CTA-444M12.3, ZG16B, RWDD2A, TRIM53AP, ACSL3, TMEM52, RP11-191L9.5, SPINT2, TMEM33, WWC1, RIT2, POTEE, RP11-241F15.3, USP43, TFAP2C, MTND3P2, JPT2, SLC39A6, ANK3

Transcription factor: OVOL2 (ovo like zinc finger 2)
